Organism: Homo sapiens
Source: Gene Ontology annotations
Aspect: molecular function
Evidence codes: EXP inferred from experiment; IBA biological aspect of ancestor; IDA direct assay; IEA electronic annotation; TAS traceable author statement

Genes annotated directly (9):
- AK1: enables, EXP PMID:21080915; EXP PMID:211388; EXP PMID:2542324; TAS PMID:2542324; 2 more
- AK9: enables, EXP PMID:23416111; IEA
- AK5: enables, TAS PMID:10215863; EXP PMID:19647735; IEA
- AK8: enables, IDA PMID:21080915; IEA; IBA
- AK2: enables, EXP PMID:6182143; TAS PMID:9504408; IEA; IBA
- AK7: enables, IDA PMID:21080915; EXP PMID:23416111; IEA; IBA
- AK6: enables, IDA PMID:15630091; EXP PMID:22038794; IEA; IBA
- AK4P3: enables, IEA
- AK4: enables, IDA PMID:19766732

Shown not to apply (2):
- AK3: enables, IDA PMID:11485571
- AK4 : enables, IDA PMID:11485571

GO term: AMP kinase activity
Catalysis of the reaction: ATP + AMP = 2 ADP.
Identifier: GO:0004017
Synonyms: adenylate kinase activity
Parent terms: is a nucleoside monophosphate kinase activity
